GO term: Lsm1-7-Pat1 complex
Species: Xenopus tropicalis
Database: Gene Ontology annotations
Description: A conserved, heteroheptameric, cytoplasmic protein complex composed of Lsm1, Lsm2, Lsm3, Lsm4, Lsm5, Lsm6, Lsm7, and Pat1, or orthologs thereof, that shows a strong binding preference for oligoadenylated RNAs over polyadenylated RNAs. May bind further associated proteins. Facilitates the deadenylation-dependent decapping of mRNA in the P-body thereby regulating mRNA decay and subsequent degradation by the 5' to 3' pathway.
Identifier: GO:1990726
Parent terms: is a Sm-like protein family complex
Aspect: cellular component
Evidence codes: IBA biological aspect of ancestor

Genes annotated directly: part of, IBA (4):
lsm1, lsm2, lsm3, lsm5
